microRNA set: positive regulation of tumor necrosis factor-mediated signaling pathway (GO:1903265)
Species: Mus musculus
Database: miEAA, GO Annotations indirect mature

microRNAs (11):
mmu-miR-1199-5p, mmu-miR-124-3p, mmu-miR-450b-5p, mmu-miR-682, mmu-miR-26a-5p, mmu-miR-574-5p, mmu-miR-129-5p, mmu-miR-17-5p, mmu-miR-3094-5p, mmu-miR-452-3p, mmu-miR-155-5p
